Organism: Homo sapiens
Source: miEAA, GO Annotations indirect mature

microRNAs (3):
hsa-miR-335-5p hsa-miR-92a-3p hsa-miR-24-3p

microRNA set: organic acid binding (GO:0043177)
